Organism: Homo sapiens
Source: Gene Ontology annotations
Aspect: molecular function
Evidence codes: IBA biological aspect of ancestor; IEA electronic annotation

Genes annotated directly (1):
- NMU: enables, IEA; IBA

GO term: neuromedin U receptor binding
Binding to one or more specific sites on a neuromedin U receptor.
Identifier: GO:0042922
Parent terms: is a neuropeptide receptor binding
Child terms with annotated genes: type 1 neuromedin U receptor binding (1); type 2 neuromedin U receptor binding (1)
